# T-helper 17 cell chemotaxis

Organism: Mus musculus
Source: Gene Ontology annotations
Aspect: biological process
Evidence codes: IDA direct assay

The directed movement of a T-helper 17 cell in response to an external stimulus.

Genes annotated directly (1):
- Ccr2 (C-C motif chemokine receptor 2): involved in, IDA PMID:18586982

Identifier: GO:0035705
Synonyms: Th17 cell chemotaxis
Parent terms: is a T cell chemotaxis
